Set: CNOT6L
Species: Homo sapiens
Database: Harmonizome dataset Pathway Commons Protein-Protein Interactions
Description: CCR4-NOT transcription complex, subunit 6-like.  (NCBI Entrez Gene Database, 246175)
Link: http://www.ncbi.nlm.nih.gov/gene/246175
Set type: interacting protein
Association: protein-protein associations from low-throughput or high-throughput protein-protein interaction data
Measurement: association by data aggregation

Genes (71):
AFG3L2, AGO2, ALDH7A1, BTG2, BTG3, CAPZA1, CAPZA2, CHAF1A, CHAF1B, CKB, CNOT1, CNOT10, CNOT11, CNOT12, CNOT2, CNOT3, CNOT6, CNOT7, CNOT8, CNOT9, DDX21, DDX3X, DHX30, EIF4A1, EIF4A2,
EIF4A3, EIF4B, EIF4E, EIF4G1, FHL2, GLA, HNRNPC, HNRNPM, HSD17B4, IGF2BP1, IGF2BP2, IGF2BP3, ILF2, LARP1, LZTR1, MOV10, OBI1, P4HB, PABPC1, PABPC4, PAIP1, PAN2, PCBP2, PDIA6, PHB2,
PKM, PYCR2, RACK1, RAVER1, RBMX, RC3H1, RC3H2, SERBP1, SLC1A5, STOML2, TNRC6A, TNRC6B, TNRC6C, TOB1, TOB2, UPF1, VIM, YBX1, YBX3, ZCCHC3, ZSCAN1
